Organism: Homo sapiens
Source: Human Reference Atlas ASCT+B tables
Organ: small intestine

Protein markers (2):
FCGR3B FUT4

Cell type: neutrophils, small intestine
Located in: Lamina propria/Gut associated lymphoid tissue (GALT)
